Organism: Xenopus tropicalis
Source: Gene Ontology annotations
Aspect: cellular component
Evidence codes: IBA biological aspect of ancestor; IEA electronic annotation

Genes annotated directly (3):
- ermn (ermin): is active in, IBA
- kcna1 (potassium channel, voltage gated shaker related subfamily A, member 1): is active in, IBA
- ncmap (non-compact myelin associated protein): located in, IEA

GO term: paranode region of axon
An axon part that is located adjacent to the nodes of Ranvier and surrounded by lateral loop portions of myelin sheath.
Identifier: GO:0033270
Synonyms: paranode
Parent terms: is a cellular anatomical structure; part of main axon
